microRNA set: Il1rapl1
Species: Mus musculus
Database: miEAA, miRTarBase mature

microRNAs (2):
- mmu-miR-340-5p
- mmu-miR-425-5p
